# nuclear-transcribed mRNA catabolic process, nonsense-mediated decay

Organism: Macaca mulatta
Source: Gene Ontology annotations
Aspect: biological process
Evidence codes: IBA biological aspect of ancestor; IEA electronic annotation

The nonsense-mediated decay pathway for nuclear-transcribed mRNAs degrades mRNAs in which an amino-acid codon has changed to a nonsense codon; this prevents the translation of such mRNAs into truncated, and potentially harmful, proteins.

Genes annotated directly (6):
- SMG7 (SMG7 nonsense mediated mRNA decay factor): involved in, IBA
- PNRC2 (proline rich nuclear receptor coactivator 2): involved in, IBA; IEA
- NCBP1 (nuclear cap binding protein subunit 1): involved in, IBA; IEA
- SMG5 (SMG5 nonsense mediated mRNA decay factor): involved in, IBA
- DHX34 (DExH-box helicase 34): involved in, IBA
- UPF1 (UPF1 RNA helicase and ATPase): involved in, IBA; IEA

Genes annotated directly: involved in, IEA; IBA (8):
SMG9, MAGOH, SMG8, SMG6, SMG1, UPF3B, UPF2, MAGOHB

Genes annotated directly: involved in, IEA (7):
DCP2, EIF3E, EIF4A3, NCBP2, PYM1, RBM8A, UPF3A

Further genes annotated to more specific terms (3):
SKIC8 SKIC2 SKIC3

Identifier: GO:0000184
Synonyms: mRNA breakdown, nonsense-mediated decay; mRNA catabolic process, nonsense-mediated; mRNA catabolism, nonsense-mediated; mRNA degradation, nonsense-mediated decay; nonsense-mediated mRNA decay; nuclear mRNA catabolic process, nonsense-mediated decay
Parent terms: is a nuclear-transcribed mRNA catabolic process
Child terms with annotated genes: nuclear-transcribed mRNA catabolic process, 3'-5' exonucleolytic nonsense-mediated decay (3)
